Set: Beta-lactamase-like
Species: Homo sapiens
Database: Harmonizome dataset InterPro Predicted Protein Domain Annotations
Link: https://www.ebi.ac.uk/interpro/entry/IPR001279
Set type: protein domain
Association: protein-protein domain associations by sequence similarity to domain signatures
Measurement: association by computational motif search

Genes (20):
MAP1A, INTS11, NAPEPLD, DCLRE1C, MBLAC2, ELAC2, MAP1B, ETHE1, PNKD, INTS9, HAGHL, CPSF3, CPSF2, DCLRE1A, MAP1S, MBLAC1, DCLRE1B, ELAC1, HAGH, LACTB2
